GO term: S-nitrosoglutathione reductase (NADH) activity
Species: Gallus gallus
Database: Gene Ontology annotations
Description: Catalysis of the reaction: S-nitrosoglutathione + NADH + H+ = S-(hydroxysulfenamide)glutathione + NAD+.
Identifier: GO:0080007
Parent terms: is a oxidoreductase activity, acting on the CH-OH group of donors, NAD or NADP as acceptor
Aspect: molecular function
Evidence codes: IEA electronic annotation

Genes annotated directly (1):
- AKR1A1 (aldo-keto reductase family 1 member A1): enables, IEA
